microRNA set: TOPORS
Species: Homo sapiens
Database: miEAA, NPInter mature

microRNAs (91):
hsa-miR-105-3p hsa-miR-10a-3p hsa-miR-1252-5p hsa-miR-1253 hsa-miR-130a-3p hsa-miR-1323 hsa-miR-142-3p hsa-miR-151a-3p hsa-miR-154-3p hsa-miR-15b-3p hsa-miR-181a-3p hsa-miR-183-3p hsa-miR-186-3p hsa-miR-198 hsa-miR-19a-3p hsa-miR-19b-1-5p hsa-miR-19b-2-5p hsa-miR-200b-3p hsa-miR-200c-3p hsa-miR-203a-3p hsa-miR-2052 hsa-miR-208a-3p hsa-miR-208b-3p hsa-miR-21-3p hsa-miR-218-2-3p
hsa-miR-224-3p hsa-miR-23a-3p hsa-miR-23b-3p hsa-miR-29b-1-5p hsa-miR-29b-2-5p hsa-miR-3125 hsa-miR-3133 hsa-miR-3148 hsa-miR-3180-3p hsa-miR-3185 hsa-miR-320a-3p hsa-miR-320b hsa-miR-340-3p hsa-miR-371a-3p hsa-miR-373-3p hsa-miR-384 hsa-miR-410-3p hsa-miR-412-3p hsa-miR-4272 hsa-miR-4279 hsa-miR-4282 hsa-miR-429 hsa-miR-4293 hsa-miR-4320 hsa-miR-466
hsa-miR-487a-3p hsa-miR-490-3p hsa-miR-499a-3p hsa-miR-513a-3p hsa-miR-513c-5p hsa-miR-514b-3p hsa-miR-515-3p hsa-miR-519e-3p hsa-miR-520a-3p hsa-miR-522-3p hsa-miR-525-3p hsa-miR-548a-3p hsa-miR-548a-5p hsa-miR-548b-3p hsa-miR-548c-3p hsa-miR-548d-3p hsa-miR-548e-3p hsa-miR-548f-3p hsa-miR-548h-5p hsa-miR-548i hsa-miR-548j-5p hsa-miR-548k hsa-miR-548l hsa-miR-548o-3p hsa-miR-548u
hsa-miR-548w hsa-miR-548x-3p hsa-miR-551b-3p hsa-miR-559 hsa-miR-577 hsa-miR-584-5p hsa-miR-590-3p hsa-miR-607 hsa-miR-616-3p hsa-miR-618 hsa-miR-625-3p hsa-miR-649 hsa-miR-664a-3p hsa-miR-876-3p hsa-miR-888-3p hsa-miR-943
